Organism: Rattus norvegicus
Source: Alliance of Genome Resources disease annotations
Evidence codes: IEA electronic annotation

Associated genes (1):
- Tbc1d24 (TBC1 domain family, member 24): implicated via orthology, IEA based on TBC1D24 (Hsa), Tbc1d24 (Mmu)

Disease: autosomal recessive nonsyndromic deafness 86
An autosomal recessive nonsyndromic deafness that has material basis in mutation in the TBC1D24 gene on chromosome 16p13.
Identifier: DOID:0110532
Synonyms: autosomal recessive deafness 86; AUTOSOMAL RECESSIVE NONSYNDROMIC HEARING LOSS 86; DFNB86
Parent terms: is a autosomal recessive nonsyndromic deafness
